regulation of protein catabolic process
Xenopus laevis, Gene Ontology annotations

Any process that modulates the frequency, rate or extent of the chemical reactions and pathways resulting in the breakdown of a protein by the destruction of the native, active configuration, with or without the hydrolysis of peptide bonds.

Identifier: GO:0042176
Synonyms: regulation of cellular protein breakdown; regulation of cellular protein catabolic process; regulation of cellular protein catabolism; regulation of cellular protein degradation; regulation of protein breakdown; regulation of protein catabolism
Parent terms: is a regulation of catabolic process; is a regulation of protein metabolic process
Regulates: regulates protein catabolic process
Child terms with annotated genes: negative regulation of protein catabolic process (6); positive regulation of protein catabolic process (11); regulation of proteasomal protein catabolic process (14); regulation of protein catabolic process in the vacuole (1); regulation of chaperone-mediated autophagy (1); regulation of ubiquitin-dependent protein catabolic process (9)
Aspect: biological process
Evidence codes: IEA electronic annotation

Genes annotated directly: acts upstream of or within, IEA (11):
gba1.L, nedd4.L, nedd4.S, psmd1.L, psmd1.S, psmd2.L, psmd2.S, psmd3.L, psmd3.S, vps35.L, vps35.S

Further genes annotated to more specific terms (20):
- rnft2.S (ring finger protein, transmembrane 2 S homeolog)
- fmr1.S (fragile X messenger ribonucleoprotein 1 S homeolog)
- ctsa.L (cathepsin A L homeolog)
- bag6.L (BAG cochaperone 6 L homeolog)
- fbxw7.L (F-box and WD repeat domain containing 7 L homeolog)
- n4bp1.L (nedd4 binding protein 1 L homeolog)
- prmt5.S (protein arginine methyltransferase 5 S homeolog)
- mad2l2.S (mitotic arrest deficient 2 like 2 S homeolog)
- fbxw7.S (F-box and WD repeat domain containing 7 S homeolog)
- pcna.S (proliferating cell nuclear antigen S homeolog)
- dda1 (DET1- and DDB1-associated protein 1 a)
- rnft2.L (ring finger protein, transmembrane 2 L homeolog)
- bag6.S (BAG cochaperone 6 S homeolog)
- atp13a2.L (ATPase cation transporting 13A2 L homeolog)
- klhl40.S (kelch like family member 40 S homeolog)
- rnft1.L (ring finger protein, transmembrane 1 L homeolog)
- foxo1.L (forkhead box O1 L homeolog)
- dda1.L (DET1 and DDB1 associated 1 L homeolog)
- fmr1.L (fragile X messenger ribonucleoprotein 1 L homeolog)
- prmt6.S (protein arginine methyltransferase 6 S homeolog)
